PFOCR Pathways 2023
Organism: Homo sapiens
Source: Enrichr
Each entry lists genes read from a pathway figure of a published paper.

PMC4924657 F8: IL4, ARG1, IRF4, STAT6, JAK1
PMC4924662 F6: CDH5, GSK3B, FGF15, CDH1, FGF19, FGFR4
PMC7000338 F7: RPTOR, MELK, E2F1, MLST8, RICTOR, MTOR
PMC4925727 F3: SRC, BAD, PTEN, GRB2, MTOR, EGFR
PMC4926156 F2: LCK, JUN, FOS, CD28, LAT
PMC4926172 F1: ITGB1, RHEB, PTEN, TSC2, TSC1, PDK1, MTOR
PMC4926172 F2: ELF3, RHEB, CDK1, EIF4E, MTOR
PMC4926186 F2: ELF3, STAT1, STAT2, IRF9, TYK2, IFNAR1, JAK1
PMC4926232 F7: FGF7, BMP4, SMAD4, BMP10, FGF10, RUNX1
PMC4926301 F8: MYD88, IL4, TBK1, IL18, TLR4
PMC4926373 F1: RAD51, PARP1, NBN, ATM, BRCA1, ATR
PMC4926504 F1: TGFB1, SMAD3, SMAD2, SRC, EGFR
PMC4926799 F3: IL22, UNK, IL4, IL21, IL22B, RORC, IL2
PMC4882719 F2: MMP2, MMP3, BAX, PTEN, MMP9, EGFR
PMC4928589 F2: ULK1, RICTOR, DEPTOR, MTOR, FOXO3
PMC4929323 F2: ERBB4, STAT3, ERBB3, NRG1, LIF, LIFR, MTOR
PMC4930294 F2: ZNRF3, APC, ADAM10, LGR5, RNF4, ATOH1
PMC4930918 F1: RHEB, FAS, PTEN, TSC2, TSC1, MDM2
PMC4930918 F2: GLS2, TIGAR, SCO2, ME2, ME1, F2, HK2, PDK2
PMC4930925 F4: IL22, HRH2, CREB1, STAT3, IL22B, TNF, LSR
PMC4931361 F1: XIAP, BAX, FADD, BID, MCL1
PMC4931622 F1: GSK3B, APC, WIF1, IGFBP4, VHL
PMC4931624 F1: GSK3B, APC, LRP6, LRP5, S100A4, DKK1
PMC4933442 F8: CXCL8, PEA15, CCL2, CXCL1, LPA
PMC4933505 F1: TF, PC, APC, PCX, TRF, F2, TFPI
PMC4933697 F2: TLR2, SRC, PAM, MPO, CSK, TLR4
PMC4933865 F6: CASR, MGP, SMAD1, TRPM7, RUNX2
PMC4935219 F1: HNF1A, CDX2, SI, HGF, MET, GATA4, PDGFB
PMC4935337 F6: SRC, TRAF6, NFATC1, TRAF2, TAB2, TAB1
PMC2225459 F2: PPARA, STAR, IGF1, ADIPOR1, ADIPOR2, IGF1R
PMC4936558 F6: CCR2, GSTZ1, MYB, FAH, COMT, CCR3
PMC4937204 F1: SMAD3, SMAD2, TRPC6, RGS4, RGS2, PGC, GATA4
PMC4937469 F11: PCNA, RAD51, EXO1, DBF4, RAD18
PMC2912609 F2: EGF, PTEN, BRAF, PDK1, MTOR, EGFR
PMC4938192 F1: AKR1C2, AKR1C1, AKR1C3, SRD5A1, CYP7B1
PMC7205036 F11: MYD88, IRAK2, TRAF6, IRAK1, IRAK4, CD14, CGA
PMC4938759 F1: MLST8, AKT1, AKT2, RAC1, RICTOR, MMP9, DEPTOR
PMC4939268 F1: RPS6KA1, LPL, TNF, HADH, PRODH
PMC4939337 F3: SNAP25, PER3, PER2, AVP, BMAL1, VIP, CLOCK
PMC4939383 F1: XBP1, ATG16L1, NOD1, NOD2, TRAF2
